# DACH2 (dachshund family transcription factor 2)

Organism: Homo sapiens
Source: ChEA3 tissue library, circulatory
Content: genes co-expressed with the factor in samples of this tissue

Co-expressed genes (300):
ATP5MGP7, CD8B, FCGR1BP, NAPSB, FTLP17, RP11-101E19.8, GAP43, XCL1, RP11-142L4.2, C1DP1, IL18RAP, RHCG, NKG7, GPR65, FCGR1A, CCL4L2, AC006042.8, CCDC110, RGS2, RP11-457M11.6, ACOD1, OTOA, CTD-2370N5.3, PNRC2P1, AIF1,
CD58, CD3D, GPR132, SIGLEC7, CD48, DCSTAMP, NCF1B, AIM2, CLEC12A, APOBEC3G, TTLL10, CCL5, GPR42, PVRIG, RP11-12A2.1, CTD-3066C23.1, PILRA, JAML, TEX14, CALHM6, PKD2L1, CDKN2AIP, LYSET, HLA-DPB1, GZMB,
CD96, RP11-465B22.3, HSPE1P14, KCNK5, RP11-688D15.1, RP11-319C21.1, LCK, ST20, FBXW10, CIRSR, ALOX5, ZNF10, VCPKMT, KLRB1, MMP9, ITGB2, CTD-3105H18.5, NDUFB10P1, DEF6, SIGLEC9, HLA-DQB1, PPP1R2B, RP11-271C24.3, ZNF569, TCHH,
MS4A6A, RP11-435P24.2, CTD-2309H9.4, TSSC2, FAM177A1, GZMA, RP4-785G19.2, TNFAIP3, RPS15AP17, AC007906.1, CCL8, KLF4, CYCSP30, IL2, IL10, R3HDM2P2, FBP1, GAPT, RP11-96L14.7, TNFSF14, RP11-283C24.2, TEKT3, NT5C3A, COX17P1, CEACAM4,
LYSMD2, RPL21P24, CD2, LTC4S, TRGV4, RP3-370M22.8, CALM1P2, NDUFS5P5, MTND1P27, RP11-76H14.2, SEC14L4, RP4-742C19.12, HMGN2P9, HSPA6, RFESD, OR4F13P, TASL, AL132640.1, SYTL3, CYP21A2, ASGR2, PSMC1P5, CD28, AC068044.1, RP11-480N24.4,
TRAT1, XCL2, RP11-1217F2.1, ELOCP33, HLA-DMA, RP11-419M24.4, NRBF2P3, FAT2, ZNF683, IFI30, GPR183, CYCSP23, HSPE1P4, RP11-446P9.1, RP11-268I9.4, KCNA1, AC133965.1, ZDHHC11B, SDR42E2, RP11-102M11.1, MTCO3P8, SERPINB11, SLAMF1, AC010980.2, HIGD1AP3,
CST5, RPS15AP9, RP11-158D2.1, CNBD2, CTC-470C15.1, PCDHB10, ZNF682, CRYBB1, LAMTOR5, RASAL1, SERPINA2, AL353662.1, HDC, CXCR6, RP11-126D17.1, RP5-1009N12.1, AC008074.1, CTD-2006C1.13, RPL37P1, PMFBP1, C1DP4, RP5-875O13.6, KLF2P1, ARL4C, GLRX2,
AQP3, AGGF1P9, TNIP3, IFITM8P, CICP12, TRAJ50, PTPRCAP, RNF43, ICAM4, GFI1, RAMAC, RPL7P9, ITIH4, AC007390.4, RPL12P47, SKAP1, S100A11P2, CH17-8C20.5, NCF4, ATP5MKP1, CTD-2057J6.2, KLF3P1, MED31, GS1-115M3.4, RP11-829H16.1,
RPS29P12, RP11-366M4.17, RASSF5, RP11-402P6.6, ZNF679, MOGAT1, SEMA4A, SYCP2, AC007389.2, POLR3GP1, NDUFS5P3, EIF4A1P12, FOLR2, RP4-781L3.1, RP3-477M7.5, APOC1, SLC25A44, AOC1, FCGR1CP, TMPRSS11A, C1QA, TYROBP, DYNLL1P7, RP11-420K14.1, RP11-68I18.2,
GOLGA8F, CYCSP1, RP11-820K3.3, AC139085.2, RPL5P28, MIOX, PTPN22, CYCSP20, FOXH1, EFCAB14P1, SASH3, HIGD1AP12, C1DP3, RPS17P14, ZAR1L, ATP5MC1P6, TPSD1, RPL12P18, TRAJ32, NDUFB2, BCL11B, GPR55, CD8A, SNRPEP5, OR10AA1P,
RSRC2, RPL31P7, AC007325.1, RPL37P2, DERL2, TESK2, RP13-198D9.4, RP11-190C22.1, RPL30P11, FOXE1, HIGD1AP14, SETP7, MYBPC2, EAF2, RP11-561N12.2, FFAR1, C19orf38, CCDC152, COXFA4L3, CTD-2200P10.3, SULT6B1, SLC16A6, RPS19P1, RPSAP73, RP11-141C7.5,
LEPROTL1, NACA3P, BIN2, GARIN4, RP11-178C3.1, CTD-2647E9.1, MRPS18CP4, RPL21P122, SUGT1P2, SH3GL3, RP11-157G21.2, TGDS, LAIR2, RPL39P33, TMPOP1, RPS3AP30, NBPF12, HMGN2P34, TRAV5, MTCO2P33, RPL17P11, RP11-790I12.6, RP11-589N15.1, RP11-704M14.2, CDKL3
